DIRAS1 (Homo sapiens): relations recorded in curated interaction databases

DIRAS1 interacts with AKR1D1 (IntAct/BioGRID) [PMID 26186194, 28514442, 33961781]; APP (BioGRID) [PMID 21832049]; ARL4C (IntAct/BioGRID) [PMID 28514442, 33961781]; DIRAS2 (BioGRID) [PMID 33961781]; GBA3 (BioGRID) [PMID 33961781]; HMGCS1 (BioGRID) [PMID 19953087]; IL20RA (IntAct/BioGRID) [PMID 28514442, 33961781]; LINC01587 (BioGRID) [PMID 28514442, 33961781]; MANSC1 (IntAct/BioGRID) [PMID 28514442, 33961781]; NCOA7 (BioGRID) [PMID 33961781]; PPP1R13B (IntAct/BioGRID) [PMID 32296183]; RABEP2 (BioGRID) [PMID 33961781]; RAC2 (BioGRID) [PMID 33961781]; RAP1GDS1 (IntAct/BioGRID) [PMID 28514442, 32296183, 33961781]; SLC9A5 (BioGRID) [PMID 33961781]; SNX20 (IntAct/BioGRID) [PMID 28514442, 33961781]; SPATA13 (BioGRID) [PMID 33961781]; SUCLA2 (BioGRID) [PMID 33961781]; TBCE (BioGRID) [PMID 33961781]; TCEAL9 (BioGRID) [PMID 33961781]; TOP3B (BioGRID) [PMID 35748872]; TP53BP2 (BioGRID) [PMID 32296183]; UNC13A (BioGRID) [PMID 33961781]; UNC13B (BioGRID) [PMID 33961781]; ZNF274 (BioGRID) [PMID 33961781].